Organism: Caenorhabditis elegans
Source: WormBase anatomy annotations

Genes expressed here (116):
- mec-3 (Mechanosensory protein 3): WBPaper00001237; WBPaper00048777; WBPaper00060123; 1 more | enriched, WBPaper00061340; WBPaper00065841
- unc-69 (Short coiled-coil protein;Short coiled-coil protein homolog): WBPaper00027646
- deg-3 (Acetylcholine receptor subunit alpha-type deg-3): WBPaper00002167 | enriched, WBPaper00065841
- mec-2 (Band 7 domain-containing protein;Mechanosensory protein 2): WBPaper00002333; WBPaper00024569 | enriched, WBPaper00061340; WBPaper00065841
- unc-51 (Serine/threonine-protein kinase unc-51): WBPaper00059453
- clec-38 (C-type lectin domain-containing protein 38): WBPaper00031828
- daf-1 (Cell surface receptor daf-1): WBPaper00004282
- frpr-12 (G-protein coupled receptors family 1 profile domain-containing protein): WBPaper00062108 | enriched, WBPaper00065841
- ddl-2 (WASH complex subunit homolog 1): uncertain, WBPaper00040689
- pat-4 (Integrin-linked protein kinase homolog pat-4): WBPaper00005261
- lin-14 (Protein lin-14): WBPaper00041184; WBPaper00053088
- lgc-37 (Ligand-Gated ion Channel): WBPaper00050266; WBPaper00040420 | enriched, WBPaper00065841
- str-33 (G-protein coupled receptor str-33): WBPaper00040224
- cct-2 (T-complex protein 1 subunit beta): WBPaper00005356 | enriched, WBPaper00061340
- flp-20 (FMRF-Like Peptide): WBPaper00024197; WBPaper00060815 | enriched, WBPaper00061340; WBPaper00065841
- rhgf-1 (Guanine nucleotide exchange factor): WBPaper00006266; WBPaper00045955
- elpc-1 (Elongator complex protein 1): WBPaper00034713; WBPaper00048760
- tiam-1 (DH domain-containing protein): WBPaper00041074 | enriched, WBPaper00061340
- nob-1 (Homeobox protein nob-1): WBPaper00048777
- dop-1 (Dopamine receptor 1): WBPaper00006389 | enriched, WBPaper00061340
- pag-3 (Zinc finger protein GFI1 homolog pag-3): WBPaper00002800 | enriched, WBPaper00061340
- mps-1 (MiRP K channel accessory Subunit): WBPaper00005801 | enriched, WBPaper00065841
- eat-4 (Major facilitator superfamily (MFS) profile domain-containing protein;putative vesicular glutamate transporter eat-4): WBPaper00003349; WBPaper00044482; WBPaper00060815 | enriched, WBPaper00065841
- mec-18 (AMP-binding domain-containing protein): WBPaper00042557 | enriched, WBPaper00061340; WBPaper00065841
- ceh-13 (Homeobox protein ceh-13): WBPaper00048760; WBPaper00048777
- dlk-1 (Mitogen-activated protein kinase kinase kinase dlk-1): WBPaper00045955
- unc-104 (Kinesin-like protein unc-104): WBPaper00044649
- riok-1 (Serine/threonine-protein kinase RIO1): WBPaper00045385
- nlp-7 (Neuropeptide-like protein 7): WBPaper00035424 | enriched, WBPaper00065841
- mec-4 (Degenerin mec-4): WBPaper00002471; WBPaper00003265; WBPaper00059213 | enriched, WBPaper00061340; WBPaper00065841
- alr-1 (Homeobox ARX homolog alr-1): WBPaper00026656; WBPaper00038207; WBPaper00040420; 2 more | enriched, WBPaper00061340; WBPaper00065841
- wrk-1 (Ig-like domain-containing protein): uncertain, WBPaper00033047
- pkc-1 (Protein kinase C;Protein kinase C-like 1B): WBPaper00001919
- unc-36 (Voltage-dependent calcium channel unc-36): WBPaper00027747
- cct-4 (T-complex protein 1 subunit delta): WBPaper00005356 | enriched, WBPaper00061340
- rhgf-2 (DH domain-containing protein): WBPaper00040835 | enriched, WBPaper00061340
- egl-46 (Transcription factor egl-46): uncertain, WBPaper00004624
- nck-1 (NCK (Non-Catalytic region of tyrosine Kinase) adaptor protein family): WBPaper00038275; WBPaper00040827
- tba-1 (Tubulin alpha chain): WBPaper00002176; WBPaper00002275
- gab-1 (Gamma-aminobutyric acid receptor subunit beta): WBPaper00050266; WBPaper00040420 | enriched, WBPaper00061340; WBPaper00065841
- gcy-35 (Guanylate cyclase domain-containing protein;Soluble guanylate cyclase gcy-35): WBPaper00024211 | enriched, WBPaper00061340
- dsh-1 (DiSHevelled related): WBPaper00048681 | enriched, WBPaper00061340
- unc-73 (CRAL-TRIO domain-containing protein;DH domain-containing protein;Rho guanine nucleotide exchange factor 26;Triple functional domain protein): WBPaper00003027
- ptl-1 (Microtubule-associated protein): WBPaper00002601; WBPaper00032203 | enriched, WBPaper00065841
- shw-3 (BTB domain-containing protein): WBPaper00033073
- unc-97 (LIM domain-containing protein unc-97): WBPaper00003361 | enriched, WBPaper00061340
- mec-19 (uncharacterized protein): WBPaper00040420 | enriched, WBPaper00061340; WBPaper00065841
- mfb-1 (F-box domain-containing protein): WBPaper00046423
- ceh-14 (LIM/homeobox protein ceh-14): WBPaper00042307
- nid-1 (Nidogen): WBPaper00003979 | enriched, WBPaper00065841
- degt-1 (Acid-sensing ion channel 1): WBPaper00036335
- sax-7 (Fibronectin type-III domain-containing protein;Neuroglian)
- adm-4 (Disintegrin and metalloproteinase domain-containing protein 17 homolog): WBPaper00062614
- ptrn-1 (Patronin (microtubule-binding protein) homolog): WBPaper00046065
- mec-6 (Mechanosensory abnormality protein 6): WBPaper00005591 | enriched, WBPaper00061340
- egl-5 (Homeobox protein egl-5): WBPaper00048760; WBPaper00060123; WBPaper00062521 | enriched, WBPaper00061340; WBPaper00065841
- svh-5 (ETS domain-containing protein;Ets-domain protein): WBPaper00048760 | enriched, WBPaper00061340
- exc-9 (Cysteine-rich protein 1): WBPaper00048760 | enriched, WBPaper00065841
- nssp-76 (Activin_recp domain-containing protein): WBPaper00005356 | enriched, WBPaper00061340; WBPaper00065841
- nlp-69 (Neuropeptide-Like Protein): WBPaper00040420 | enriched, WBPaper00061340; WBPaper00065841
- mec-17 (Alpha-tubulin N-acetyltransferase 1;N-acetyltransferase domain-containing protein): WBPaper00005356 | enriched, WBPaper00061340; WBPaper00065841
- hmbx-1 (Homeobox-containing protein 1): WBPaper00060123 | enriched, WBPaper00065841
- mab-21 (Protein male abnormal 21): WBPaper00004801; WBPaper00048760 | enriched, WBPaper00065841
- pat-2 (Integrin alpha pat-2): WBPaper00045249
- poml-1 (PON (paraoxonase) and MEC-6 Like): WBPaper00040420; WBPaper00048760 | enriched, WBPaper00061340; WBPaper00065841
- tba-2 (Tubulin alpha-2 chain): WBPaper00001859
- dgn-1 (Dystroglycan 1): WBPaper00040693; WBPaper00048760
- lgc-12 (Ligand-Gated ion Channel): WBPaper00040420; WBPaper00048760 | enriched, WBPaper00061340; WBPaper00065841
- klp-20 (Kinesin-like protein klp-20): WBPaper00065085
- cam-1 (Tyrosine-protein kinase receptor cam-1): WBPaper00003851
- mtd-1 (Protein mtd-1): WBPaper00005559 | enriched, WBPaper00061340; WBPaper00065841
- inx-3 (Innexin-3): WBPaper00034741
- chdp-1 (Calponin homology domain-containing protein): WBPaper00049835 | enriched, WBPaper00061340
- srg-31 (Serpentine receptor class gamma-31): WBPaper00053510 | enriched, WBPaper00061340
- rpm-1 (E3 ubiquitin-protein ligase rpm-1): WBPaper00031651
- gpa-16 (Guanine nucleotide-binding protein alpha-16 subunit): WBPaper00003465
- coel-1 (Tubulin-specific chaperone cofactor E-like protein): WBPaper00044287 | enriched, WBPaper00061340
- glr-8 (Ionotropic glutamate receptor L-glutamate and glycine-binding domain-containing protein): WBPaper00004567; WBPaper00060815 | enriched, WBPaper00061340
- hlh-14 (Helix-loop-helix protein 14): WBPaper00039776
- acc-1 (Acetylcholine-gated chloride channel subunit acc-1;Ligand-gated ion channel 50): WBPaper00049020 | enriched, WBPaper00065841
- kvs-4 (BTB domain-containing protein;putative voltage-gated potassium channel subunit kvs-4): WBPaper00049107 | enriched, WBPaper00065841
- spas-1 (Spastin homolog): WBPaper00053032
- unc-9 (Innexin;Innexin unc-9): WBPaper00034741 | enriched, WBPaper00061340
- acr-23 (Acetylcholine receptor monepantel-1;Betaine receptor acr-23): WBPaper00044443
- mec-10 (Degenerin mec-10): WBPaper00036335 | enriched, WBPaper00061340; WBPaper00065841
- kqt-1 (Potassium voltage-gated channel subfamily KQT member 5): WBPaper00025059 | enriched, WBPaper00061340; WBPaper00065841
- inx-7 (Innexin;Innexin-7): WBPaper00034741
- ahr-1 (Aryl hydrocarbon receptor protein 1): WBPaper00013450; WBPaper00055360 | enriched, WBPaper00061340
- pdfr-1 (Calcitonin receptor-like protein 1): WBPaper00031656; WBPaper00041718; WBPaper00060815 | enriched, WBPaper00061340
- nipi-3 (Protein nipi-3): WBPaper00031666; WBPaper00048760
- egl-2 (Potassium voltage-gated channel protein eag): WBPaper00048760 | enriched, WBPaper00061340
- unc-7 (Innexin;Innexin unc-7): WBPaper00059213
- chhy-1 (Chondroitin hydrolase): WBPaper00036418 | enriched, WBPaper00065841
- zyg-8 (Serine/threonine-protein kinase zyg-8): WBPaper00041513
- pat-6 (Paralyzed arrest at two-fold protein 6): WBPaper00005915
- txdc-9 (Thioredoxin domain-containing protein 9): WBPaper00046308 | enriched, WBPaper00061340
- kqt-3 (Potassium voltage-gated channel subfamily KQT member 1): WBPaper00025059 | enriched, WBPaper00061340
- prde-1 (piRNA biogenesis factor prde-1): WBPaper00053660
- aha-1 (Aryl hydrocarbon receptor nuclear translocator homolog): WBPaper00042557
- C03A3.3 (Metallo-beta-lactamase domain-containing protein): WBPaper00005356 | enriched, WBPaper00061340; WBPaper00065841
- max-2 (Serine/threonine-protein kinase max-2;non-specific serine/threonine protein kinase): WBPaper00028729
- zag-1 (Zinc finger E-box-binding homeobox protein zag-1): WBPaper00055360; WBPaper00060123 | enriched, WBPaper00061340
- mec-7 (Tubulin beta-1 chain): WBPaper00001570; WBPaper00001829; WBPaper00001881; 2 more | enriched, WBPaper00061340; WBPaper00065841
- lin-4 (ncRNA): WBPaper00041184
- elp-1 (Echinoderm microtubule-associated protein-like elp-1;HELP domain-containing protein): WBPaper00032363 | enriched, WBPaper00061340; WBPaper00065841
- ncs-7 (EF-hand domain-containing protein): WBPaper00040420 | enriched, WBPaper00061340; WBPaper00065841
- micu-1 (Calcium uptake protein 1 homolog, mitochondrial): WBPaper00059203
- lin-29 (C2H2-type domain-containing protein;Zinc finger transcription factor lin-29): WBPaper00055982
- acp-2 (ACid Phosphatase family): WBPaper00041802 | enriched, WBPaper00065841
- unc-86 (Transcription factor unc-86): WBPaper00001357; WBPaper00048777; WBPaper00060123; 1 more | enriched, WBPaper00061340; WBPaper00065841
- srx-113 (7TM GPCR serpentine receptor class x (Srx) domain-containing protein): WBPaper00053510
- vab-1 (Ephrin receptor 1): WBPaper00040827
- unc-32 (V-type proton ATPase 116 kDa subunit a 1): WBPaper00004601
- lin-41 (Protein lin-41): WBPaper00061922
- sam-10 (Single-stranded DNA-binding protein homolog sam-10): WBPaper00037849; WBPaper00048760
- mbl-1 (Muscleblind-like protein): WBPaper00065972 | enriched, WBPaper00061340

Genes expressed here: WBPaper00048760 (9):
- ari-1.1 (E3 ubiquitin-protein ligase ari-1.1)
- dyn-1 (Dynamin)
- inx-13 (Innexin)
- mig-10 (Abnormal cell migration protein 10)
- mig-2 (Ras-related C3 botulinum toxin substrate 1;Signal recognition particle protein)
- mir-241 (ncRNA)
- php-3 (Homeobox protein php-3)
- rfip-1 (FIP-RBD domain-containing protein)
- tyra-2 (Tyramine receptor tyra-2)

Genes expressed here: WBPaper00060123 (15):
ceh-41, ceh-48, ceh-39, ceh-44, ceh-89, vab-3, ceh-88, ceh-38, ceh-21, ceh-82, ceh-58, ceh-18, ceh-100, ceh-30, ceh-74

Genes expressed here: enriched, WBPaper00061340 (391):
rde-1, max-1, clec-50, unc-33, tbcb-1, F58E2.5, nssp-60, rtcb-1, ccch-1, unc-103, ebp-2, B0457.2, Y60A3A.8, R05C11.4, F23D12.7, Y57G11C.22, taf-3, tent-5, T04C12.9, C23F12.3, C06H2.7, ctsa-1.1, col-92, AH9.3, gcy-34,
C17B7.9, unc-18, myo-1, K08D10.14, gem-4, cog-1, ZK666.14, uda-1, ZK265.7, R05D7.3, ugt-52, arrd-18, ctbp-1, fat-1, cct-8, C50F4.6, F47G3.4, C54G4.5, egl-21, valv-1, frpr-6, blos-4, eri-1, F58B4.2, sshk-1,
hst-6, M01B2.10, F25F2.1, W08F4.12, C46C11.3, M03A1.8, T05F1.15, ZK1320.2, cest-6, C05G5.3, Y32F6A.4, Y82E9BR.9, nhr-61, ZK686.6, npr-12, cah-1, mec-15, B0507.2, cysl-1, E02A10.3, lron-11, C30A5.10, F44E2.10, afmd-1, Y11D7A.19,
cnt-1, ucr-2.3, lfi-1, Y62H9A.14, irk-1, clec-90, B0507.9, nlp-119, ndx-1, ZC506.1, dlgr-1, pde-4, F39H2.3, dlc-5, hot-9, Y73F8A.5, nlp-43, math-3, aip-1, gnrr-2, zyx-1, C14A11.5, ccch-5, arr-1, unc-46,
cct-5, Y44E3A.1, F58D2.5, nekl-3, fut-8, ceh-28, chil-16, chp-1, F09G8.5, asah-1, Y105C5A.1, srw-85, jmjd-3.3, unc-76, ZK813.4, Y10G11A.1, K06A5.3, his-37, srb-5, srlf-4, K03H1.7, hsp-16.41, T10B5.4, nac-3, mrps-14,
F46C5.2, his-41, clc-27, idpp-12, F45F2.10, atx-3, lips-8, egl-8, F55C10.5, Y67D8C.22, cbs-2, ets-9, K04C1.2, marc-5, Y41D4B.15, T14B4.9, F09E5.9, F15G9.2, inx-1, fbxb-20, npr-3, F15G9.1, C07B5.2, Y45G5AM.6, ada-2,
unc-2, C46C2.6, F46H5.2, ccdc-149, nlf-1, dhhc-8, R07A4.2, D2005.3, arl-1, ncx-4, F07C3.9, F32D1.3, tpan-1, C09E9.1, srh-71, nlp-67, F54F12.2, M01H9.4, F30A10.3, ssq-1, F59F5.5, acp-7, ccch-2, cgef-1, F16B3.3,
F58B4.5, B0310.6, asp-13, clip-1, hrg-11.2, fbxc-48, F38G1.3, eva-1, K07F5.8, srh-4, hxk-2, nspb-11, glo-3, clec-60, adbp-1, Y53F4B.36, W04A8.6, F38B6.6, ppk-2, clp-4, meg-1, C30A5.4, F30F8.5, gpap-1, anoh-1,
rab-6.1, frm-1, Y47H9B.2, ssq-2, T01G1.2, ptp-3, unc-71, unc-40, tps-1, F57B7.2, H01G02.3, Y39A1A.21, cnnm-2, nfki-1, R09E10.6, ZK721.3, clec-57, C05D11.1, M04B2.4, fhod-1, ric-3, ZK666.8, lin-5, C08F1.8, F59C12.3,
eng-1, gtnt-12, K09C8.9, F29A7.4, C09G5.7, Y37H9A.5, Y44A6C.2, F54F2.14, dos-1, nssp-41, ikke-1, lea-1, algn-1, gpla-1, T03D3.5, B0024.4, npr-26, F59G1.4, R11D1.2, glb-28, F09F9.5, snn-1, nhr-207, fbxb-76, pfd-4,
ric-4, unc-96, K07A12.8, cyp-25A4, cct-3, F52D2.7, idpc-7, bca-1, R10D12.10, F14F7.5, C48D5.3, hpo-13, lgc-31, nlp-10, pqn-39, gpc-2, ZC190.5, F43G6.10, K02E7.7, C47E8.11, spr-3, T23C6.4, F33A8.7, ZK328.6, F38B2.4,
mes-2, C03A3.1, gadr-5, nhr-175, unc-64, F08G12.5, col-149, C08G9.1, T21B4.15, ZK287.4, glr-7, ZC239.15, C02B8.12, F13D11.4, shl-1, gly-5, ora-1, nhr-180, R03G8.3, F21D12.3, sru-40, D2005.6, F16B4.5, frpr-13, C16C8.7,
msra-1, pugs-3, math-49, F30A10.13, prel-1, F13E9.11, mfsd-8.2, eif-2Bgamma, gcy-33, cct-6, acs-7, cpr-5, hsf-1, T14B4.8, T04C12.7, D1044.7, uggt-2, sru-27, ZK381.62, F58E2.4, K09C4.10, acr-24, rbm-28, C31H2.14, C24A3.2,
Y44A6C.1, hsp-12.6, sbt-1, cct-1, cutl-17, acp-5, acr-12, T02B11.8, AH9.6, dma-1, col-180, fbxa-210, par-5, ZC21.10, rbf-1, pfd-5, tsp-8, K09H11.6, kvs-1, F15G9.5, srh-246, F33G12.6, F38B7.3, Y55F3BR.10, K07A1.6,
F54H5.3, Y105C5A.1272, slcr-46.1, ints-5, idpp-6, elmd-1, F56F10.2, acdh-6, cysl-3, cutl-26, ecps-2, cin-4, ncs-2, C24A8.5, F40F8.1, unc-53, srt-63, rfth-1, flp-27, klc-2, F21F3.4, B0457.4, tbc-7, W05F2.8, Y7A5A.2,
twk-13, mask-1, T04C9.1, nol-14, casy-1, C35C5.10, K08B5.2, Y54G11A.19, B0280.7, Y6B3B.7, spe-26, ugt-50, C38H2.2, hosl-1, nhr-126, cct-7

Genes expressed here: enriched, WBPaper00061340; WBPaper00065841 (69):
- Y54G11A.1 (PKD_channel domain-containing protein)
- C50D2.2 (Cationic amino acid transporter C-terminal domain-containing protein)
- C04F12.7 (Membrane-associated protein)
- Y51H4A.1 (uncharacterized protein)
- tsp-20 (Tetraspanin)
- twk-10 (Potassium channel domain-containing protein)
- F13H6.5 (G-protein coupled receptors family 1 profile domain-containing protein)
- Y32G9B.1 (DUF148 domain-containing protein;Ntox28 domain-containing protein;STI1 domain-containing protein)
- nssp-65 (Activin_recp domain-containing protein)
- ptr-5 (SSD domain-containing protein)
- klp-7 (Kinesin-like protein)
- znf-474 (C2HC/C3H-type domain-containing protein)
- ddr-1 (Discoidin domain-containing receptor A)
- ZK353.10 (Cell division protein FtsL)
- F36G3.1 (uncharacterized protein)
- B0507.3 (Extensin-like;Mediator of RNA polymerase II transcription subunit 15)
- cls-3 (Protein CLASP-3)
- F20D6.8 (GTP-binding protein Rheb)
- cdka-1 (Cyclin-dependent kinase 5 activator 1)
- F42A9.9 (Protein with signal anchor)
- F32B5.2 (Glycoprotein)
- gly-12 (Alpha-1,3-mannosyl-glycoprotein 2-beta-N-acetylglucosaminyltransferase)
- F16C3.1 (G-protein coupled receptors family 1 profile domain-containing protein)
- sre-4 (Serpentine Receptor, class E (Epsilon))
- R12B2.8 (ORF6)
- tbca-1 (Tubulin-specific chaperone A)
- F18E9.3 (Clip domain-containing protein)
- nra-1 (Nicotinic receptor-associated protein 1)
- atic-1 (Bifunctional purine biosynthesis protein ATIC;Phosphoribosylaminoimidazolecarboxamide formyltransferase)
- gnrr-5 (G-protein coupled receptors family 1 profile domain-containing protein)
- nlp-50 (Neuropeptide-Like Protein)
- sro-1 (G-protein coupled receptors family 1 profile domain-containing protein)
- nssp-83 (Neuropeptide-Like Protein)
- mec-14 (NADP-dependent oxidoreductase domain-containing protein)
- F53F4.4 (DUF19 domain-containing protein;uncharacterized protein)
- ipp-5 (inositol-polyphosphate 5-phosphatase;putative type I inositol 1,4,5-trisphosphate 5-phosphatase)
- C28H8.5 (ShKT domain-containing protein)
- T05B9.2 (Apple domain-containing protein)
- Y42H9AR.5 (FMRF-Like Peptide)
- cpin-1 (Amidohydrolase-related domain-containing protein)
- unc-24 (Band 7 domain-containing protein)
- sup-12 (RRM domain-containing protein)
- Y44A6D.7 (Bm594)
- mec-1 (BPTI/Kunitz inhibitor domain-containing protein;CRE-MEC-1 protein;Papilin)
- F45E10.2 (Major facilitator superfamily (MFS) profile domain-containing protein)
- F49E12.10 (Fatty acid hydroxylase domain-containing protein)
- mec-12 (Detyrosinated tubulin alpha-3 chain)
- col-115 (Col_cuticle_N domain-containing protein)
- mec-8 (RRM domain-containing protein)
- C25B8.8 (Claudin domain-containing protein 2)
- C50E3.6 (Ig-like domain-containing protein)
- nssp-3 (Neuropeptide-Like Protein)
- ser-6 (G-protein coupled receptors family 1 profile domain-containing protein)
- cpna-4 (Copine C-terminal domain-containing protein)
- D2007.2 (MSP domain-containing protein;Major sperm protein)
- bug-1 (EGF-like domain-containing protein)
- F15G9.6 (LITAF domain-containing protein)
- mec-9 (Kunitz/Bovine pancreatic trypsin inhibitor domain protein)
- glb-3 (Globin domain-containing protein)
- edc-3 (DFDF domain-containing protein)
- lgc-40 (Ligand-Gated ion Channel)
- C52B9.10 (uncharacterized protein)
- F01D5.8 (Serine aminopeptidase S33 domain-containing protein)
- T10G3.8 (Cyclin-dependent kinase inhibitor)
- col-44 (Nematode cuticle collagen N-terminal domain-containing protein)
- F54G2.1 (BAI1-associated protein 3)
- unc-13 (Phorbol ester/diacylglycerol-binding protein unc-13;Protein kinase C)
- ZC487.1 (ATP-grasp domain-containing protein)
- E01G6.2 (uncharacterized protein)

Genes expressed here: enriched, WBPaper00065841 (167):
fmil-1, C02B8.3, aex-2, ZK54.3, fut-1, glb-11, F20B6.4, trf-2, Y116F11A.6, lips-1, F21C10.3, M03E7.1, ZK688.1, des-2, Y43F8C.11, F40H6.2, memb-2, str-109, C53D6.5, cal-1, linc-25, ath-1, F46B6.2, Y37E11AL.15, T26H5.8,
rga-1, C25A6.1, K08D9.4, lurp-1, anp-1, dzpr-1, cnnm-1, C16D9.5, T24H10.4, R09H10.3, C06E4.2, ilkp-1, ham-1, attf-6, nssp-37, octr-1, cht-6, C08G5.6, H09F14.1, C35D10.12, snt-6, T04C12.8, T25B6.4, cca-1, rabs-5,
nssp-2, cpg-7, cla-1, lgc-39, Y37E11AL.1, ensh-1, C03A3.9, ZK154.1, F53C3.6, T10H10.2, F26H9.5, nssp-89, C06E2.1, C10B5.3, dyc-1, pifk-1B, linc-167, athp-3, ced-8, K04A8.2, ZK673.11, nssp-7, folt-3, ins-18, cdkl-1,
F31A3.3, dmsr-5, T10G3.1, deg-1, sul-2, F07C3.3, nlp-55, glb-27, fbxb-80, npr-25, ugt-59, W02B8.1, nhr-242, nssp-28, F46G11.4, T05H10.8, ltd-1, pkhm-2, ncs-5, C24A3.4, unc-58, ssr-2, abt-2, sre-45, D1022.15,
fbxb-78, ctn-1, H04J21.1, col-89, T13C2.7, T03F7.5, K09F6.10, C16B8.5, Y48G10A.6, cpx-2, ZK353.4, dmsr-7, T09A5.14, npr-5, slc-17.5, Y43F8C.24, Y43F8C.23, F19C7.8, npr-39, cmk-1, str-204, F56A11.4, ZK816.1, nssp-4, Y82E9BR.1,
hst-3.1, F10A3.11, dop-4, linc-40, C09E7.6, lgc-55, cua-1, C08G5.3, txt-13, chaf-1, snt-2, F13D12.10, col-163, unc-41, mlck-1, F36H9.7, Y67D8C.9, lite-1, vab-19, flp-16, linc-19, aars-1, Y76B12C.9, srp-5, C35A11.4,
pup-3, dgk-5, F13H10.1, W05G11.8, flp-4, T20B3.14, kola-1, cdd-1, srx-138, nssp-38, npr-21, F46F2.5, T26H10.2, twk-28, pqn-26, hot-4, Y71F9AL.6

Structure: PLML
Posterior lateral microtubule cell, touch receptor
Identifier: WBbt:0004104
Parent terms: is a lumbar left ganglion neuron; is a PLM
